Organism: Homo sapiens
Source: miEAA, GO Annotations indirect mature

microRNAs (3):
hsa-miR-155-5p, hsa-miR-206, hsa-miR-613

microRNA set: negative regulation of secretion of lysosomal enzymes (GO:0090341)
